# abnormal hair cuticle

Organism: Mus musculus (genes given as human orthologs)
Source: Harmonizome dataset MPO Gene-Phenotype Associations
Set type: phenotype
Association: gene-phenotype associations from phenotyping studies of knockout mice
Measurement: association by various assays depending on phenotype

anomalies in the thin, smooth and glossy outer protective cell layer of hair shaft (Mammalian Phenotype Ontology, MP_0003810)

Genes (12):
LIPH C8orf44-SGK3 TGM3 SP6 KRT75 FOXN1 PKP3 FLG TMEM79 SOX21 GATA3 ERCC2

Link: http://www.informatics.jax.org/searches/Phat.cgi?id=MP:0003810
